GO term: UMP kinase activity
Species: Mus musculus
Database: Gene Ontology annotations
Description: Catalysis of the reaction: ATP + UMP = ADP + UDP.
Identifier: GO:0033862
Parent terms: is a nucleoside monophosphate kinase activity
Aspect: molecular function
Evidence codes: IBA biological aspect of ancestor; IEA electronic annotation; ISO sequence orthology

Genes annotated directly (3):
- Cmpk2 (cytidine/uridine monophosphate kinase 2): enables, IEA; ISO PMID:17999954
- Cmpk1 (cytidine/uridine monophosphate kinase 1): enables, IBA; ISO; IEA; ISO (occurs in cytosol) PMID:11912132; 1 more
- Ak9 (adenylate kinase 9): enables, IBA
